Organism: Mus musculus
Source: Alliance of Genome Resources curated wild-type expression
Aspect: anatomical structure

Genes expressed here (1):
- Nefm (neurofilament, medium polypeptide): (TS20, immunohistochemistry) PMID:11180954

Structure: lateral femoral cutaneous nerve
Identifier: EMAPA:38010
Parent terms: is a peripheral nerve
